Organism: Homo sapiens
Source: miEAA, miRWalk GO mature

microRNAs (27):
- hsa-miR-149-5p
- hsa-miR-92a-3p
- hsa-miR-362-5p
- hsa-miR-877-3p
- hsa-miR-155-5p
- hsa-miR-215-5p
- hsa-miR-192-5p
- hsa-miR-1296-5p
- hsa-miR-124-3p
- hsa-let-7e-5p
- hsa-miR-335-5p
- hsa-miR-30c-5p
- hsa-miR-615-3p
- hsa-let-7b-5p
- hsa-miR-766-3p
- hsa-miR-17-5p
- hsa-miR-10a-5p
- hsa-miR-484
- hsa-miR-503-5p
- hsa-miR-26b-5p
- hsa-miR-146a-5p
- hsa-miR-20a-5p
- hsa-miR-24-3p
- hsa-miR-125b-5p
- hsa-miR-130a-3p
- hsa-miR-1226-3p
- hsa-miR-30a-5p

microRNA set: GO0004180 carboxypeptidase activity
